NEK10 (Homo sapiens): relations recorded in MSigDB transcription factor motif sets

NEK10 has its expression controlled by CEBPA; FOXO4; HNF1A; MECOM; POU2F1; POU3F2; VSX1; ZEB1.